Organism: Homo sapiens
Source: Enrichr library ARCHS4 Cell-lines
Set type: genes most highly and specifically expressed in a cell line or tissue across uniformly processed public RNA-seq samples
Resource: http://amp.pharm.mssm.edu/archs4

Genes (2395):
A4GALT, A4GNT, AANAT, AARD, AARS2, ABCA4, ABCA8, ABI3BP, ABLIM3, ABTB1, ACKR3, ACKR4, ACOX2, ACSM4, ACSM5, ACSS3, ACTN4, ACTRT3, ACVRL1, ADAM10, ADAM12, ADAM19, ADAM33, ADAM9, ADAMTS1,
ADAMTS10, ADAMTS12, ADAMTS14, ADAMTS15, ADAMTS19, ADAMTS2, ADAMTS3, ADAMTS4, ADAMTS5, ADAMTS7, ADAMTS8, ADAMTSL1, ADCY7, ADCY8, ADGRA2, ADGRB1, ADGRB2, ADGRE1, ADGRE5, ADGRF2P, ADGRG7, ADGRL4, ADIRF, ADM, ADORA1,
ADRA1B, ADRA2A, ADRB2, AEBP1, AFAP1L1, AFAP1L2, AFF3, AGGF1P1, AGGF1P2, AGGF1P3, AGKP1, AHCYL1, AHCYP2, AHNAK2, AHR, AHRR, AIF1L, AK5, AK8, AKAP14, AKAP17BP, AKAP6, AKNAD1, AKT1S1, ALDH1A3,
ALDH1L2, ALDH3A1, ALG1L10P, ALG1L11P, ALG1L7P, ALG1L9P, ALK, ALLC, ALPK2, ALPL, ALX1, ALX3, AMIGO3, AMOTL2, AMPD3, AMPH, AMTN, AMZ2, ANGPT1, ANGPTL1, ANGPTL2, ANGPTL4, ANGPTL5, ANK1, ANKFN1,
ANKRD18EP, ANKRD20A10P, ANKRD20A18P, ANKRD29, ANKRD33B, ANKRD36BP1, ANO1, ANPEP, ANTXR1, ANXA5, ANXA8L1, APC, APCDD1, APLN, APOL3, APOL6, APOLD1, ARB2A, ARF4P2, ARHGAP23, ARHGAP24, ARHGAP29, ARHGAP31, ARHGEF10, ARHGEF5,
ARHGEF6, ARID5B, ARL2, ARL2BP, ARL4C, ARL5AP3, ARMC2, ARMCX1, ARMCX2, ARMS2, ARNT2, ARSI, ARSJ, ARSK, ASAP1, ASB5, ASCL3, ASIC3, ASPRV1, ASS1, ASS1P12, ASTL, ATF7, ATN1, ATOH8,
ATP10A, ATP2B3, ATP2B4, ATP5PBP5, ATP6V1G1P7, ATP6V1G2, ATP6V1G3, ATP8B1, ATP8B2, AUTS2, AXDND1, AXL, B2M, B3GALNT1, B3GLCT, B3GNT9, B4GALT6, BACE1, BACE2, BAG3, BAHCC1, BAIAP2L2, BAK1P2, BANF1P2, BANK1,
BARX1, BASP1, BATF2, BBS2, BBS9, BCL3, BDKRB1, BDKRB2, BDNF, BEAN1, BFAR, BGLAP, BGN, BICC1, BIN1, BLID, BMERB1, BMP5, BMP7, BMPER, BMS1P3, BNC1, BNC2, BNIP3P13, BNIP3P17,
BOC, BOD1, BORCS8-MEF2B, BPI, BPIFA2, BPIFB4, BRD2, BRD4, BRD8, BRINP1, BRSK2, BST2, BTN1A1, BTN3A3, BTNL10P, C11orf16, C1QL1, C1QL2, C1QL3, C1QTNF1, C1QTNF9B, C1R, C1S, C9, CA10,
CA12, CA4, CA5B, CABLES1, CABP5, CACNA1C, CACNA1G, CADM1, CALB2, CAMK1D, CAMK2A, CAMK2N1, CAMK2N2, CANX, CAPG, CAPN5, CASP1, CASP4, CAST, CATSPER1, CATSPER3, CAV1, CAVIN1, CAVIN2, CAVIN3,
CBLN3, CBX3P4, CCBE1, CCDC102A, CCDC102B, CCDC107, CCDC140, CCDC144CP, CCDC149, CCDC152, CCDC154, CCDC171, CCDC185, CCDC192, CCDC40, CCDC42, CCDC80, CCDC92, CCER2, CCIN, CCKAR, CCL11, CCL2, CCL25, CCL26,
CCL3L3, CCL5, CCL7, CCL8, CCN2, CCN3, CCN4, CCNYL2, CCSER2, CD101, CD109, CD14, CD177, CD200R1, CD276, CD300E, CD302, CD34, CD44, CD55, CD68, CD72, CD82, CD99, CD99L2,
CD99P1, CDC27, CDC42EP2, CDC42EP3, CDC42EP5, CDC5L, CDCA4P1, CDH11, CDH15, CDH18, CDH5, CDH6, CDK14, CDK15, CDK2AP2P2, CDKL3, CDON, CDR1, CDX1, CEACAMP10, CEACAMP11, CEACAMP5, CEACAMP9, CELF2, CENPBD1P,
CEP295NL, CEP55, CERKL, CERS1, CERS4, CETP, CFAP20, CFAP263, CFAP46, CFAP91, CFH, CH25H, CHCHD4P3, CHI3L1, CHIC1, CHIC2, CHIT1, CHODL, CHRAC1, CHRDL1, CHRDL2, CHRM1, CHRM3, CHST1, CIBAR1,
CIC, CILP, CILP2, CIMAP1B, CIMAP1C, CIMIP2B, CITED4, CKAP2L, CKAP4, CLCA2, CLCC1, CLCF1, CLCN3P1, CLDN11, CLDN23, CLEC11A, CLEC2B, CLEC3B, CLIC4, CLIP4, CLK3P2, CLMP, CLTA, CMKLR1, CMKLR2,
CMPK2, CMTM1, CNGA2, CNGA3, CNRIP1, CNTN3, CNTN4, CNTN5, CNTNAP1, CNTNAP3, CNTNAP3B, CNTNAP3P1, CNTNAP5, COL11A2, COL12A1, COL13A1, COL14A1, COL15A1, COL16A1, COL1A1, COL1A2, COL22A1, COL23A1, COL3A1, COL4A1,
COL5A1, COL5A2, COL5A3, COL6A1, COL6A2, COL6A3, COL8A1, COL8A2, COLEC10, COLEC12, COLGALT1, COPZ2, CORO2B, COX4I1P2, COX6CP2, COXFA4L2, CPA3, CPA4, CPEB1, CPED1, CPLX3, CPM, CPNE2, CPNE8, CPO,
CPQ, CPXM1, CPXM2, CPZ, CRABP2, CREB3, CREB3L1, CREB5, CREBBP, CREBRF, CRIP2, CRISPLD1, CRLF2, CROCC2, CRTC1, CRYAB, CRYBB3, CSF1, CSH1, CSH2, CSNK2A2, CSPG4, CSPG4P3Y, CSPG4P4Y, CTAGE4,
CTAGE6, CTSB, CTSL, CTSO, CTSZ, CTTNBP2, CUBN, CX3CR1, CXCL10, CXCL11, CXCL12, CXCL5, CXCL6, CXCL9, CXXC5, CYB5R2, CYB5R3, CYBRD1, CYGB, CYP11A1, CYP1A1, CYP1B1, CYP24A1, CYP26B1, CYP26C1,
CYP27A1, CYP2A6, CYP2S1, CYP2T3P, CYP4V2, CYRIA, CYS1, CYTH3, CYYR1, DAB2, DAG1, DAZ4, DBNDD1, DCAF12L2, DCAF13P1, DCAF4, DCHS1, DCLK1, DCN, DCTN4, DCTN6, DCUN1D4, DDIT4L, DDO, DDR2,
DDX10P1, DDX11L10, DDX11L2, DDX39BP2, DDX3Y, DDX60, DEF8, DEFB109B, DEFB109D, DEGS1, DENND2A, DEPTOR, DHRSX, DHX58, DIO3, DIP2C, DIRAS1, DIRC1, DISP1, DKK1, DKK2, DKK3, DKKL1, DLG4, DLGAP4,
DLL1, DLX1, DLX3, DLX4, DMRT2, DMRT3, DNAAF11, DNAAF19, DNAH10, DNAH10OS, DNAH5, DNAI3, DNAI7, DNAJC19P5, DNAJC5B, DNER, DNM1P24, DNM1P34, DNMT1, DOCK10, DOK5, DOK6, DOK7, DPF3, DPP10,
DPP4, DPPA2P3, DPT, DPY19L2P5, DPYD, DPYSL2, DPYSL3, DPYSL4, DRC11, DRC11L, DRC4, DRD2, DRGX, DTX3L, DTX4, DUSP15, DUSP29, DUSP5P1, DUTP1, DUX4L50, DUX4L51, DUX4L9, DUXAP1, DYNLT5, DZIP1,
DZIP1L, E2F3P1, E2F6P4, EBAG9, EBAG9P1, EBF1, EBF3, ECHDC3, ECM1, ECSCR, EEF1DP3, EFCAB14, EFEMP2, EFHC1, EFNB1, EFR3A, EFS, EHD2, EHF, EID1, EIF1AY, EIF2AK2, EIF4E1B, EIF4E3, EIF4EBP3,
ELAVL3, ELFN1, ELK3, ELL2, ELOBP2, ELOVL2, ELSPBP1, EMILIN1, EMP1, EMP3, EN1, EN2, ENG, ENO4, ENPP2, ENPP6, ENPP7P5, ENTREP2, EOMES, EPAS1, EPB41L2, EPHA5, EPHA6, EPHA7, EPHB2,
EPHB3, EPHX1, EPHX3, EPS8, EPSTI1, ERC1, ERF, ERFE, ERG, ERGIC1, ERICH6, ERLEC1P1, ERLIN2, ERVMER34-1, ESM1, ESYT3, ETFDH, ETFRF1, ETS1, ETV1, ETV2, ETV5, ETV7, EVC, EVI2A,
EVI2B, EXT1, EYA1, EYA2, EYA4, F8, FABP3, FABP4, FABP5P6, FABP6, FADS2, FAF2, FAM106C, FAM107A, FAM111B, FAM131B, FAM149A, FAM167B, FAM174A, FAM177B, FAM180A, FAM187A, FAM20C, FAM218A, FAM228A,
FAM25A, FAM27D1, FAM3D, FAM43A, FAM86FP, FAM86KP, FAM86MP, FAM90A1, FAM90A11, FAM90A12, FAM90A13, FAM90A24, FAM90A25P, FAM90A26, FAM90A2P, FAP, FAR2, FAS, FAT4, FATE1, FBLN1, FBLN2, FBLN5, FBN1, FBN2,
FBP2, FBXL17, FBXL7, FBXO32, FBXO39, FBXO43, FBXO47, FCMR, FCRL6, FEM1AP1, FEM1AP2, FER1L6, FEZ1, FGD1, FGF10, FGF14, FGF18, FGF2, FGF5, FGF7, FGF9, FGFR1, FGFR4, FGFRL1, FHAD1,
FHL1, FIBIN, FIP1L1, FKBP10, FKBP7, FKBP9, FLI1, FLNC, FLT3LG, FLYWCH1, FMN2, FMO4, FN1, FNDC1, FNDC10, FNDC7, FOLR3, FOSL1, FOSL2, FOXC2, FOXF1, FOXF2, FOXG1, FOXJ2, FOXM1,
FOXN1, FREM1, FRMD6, FRMPD4, FSIP1, FST, FSTL1, FTH1P19, FTH1P26, FTO, FUZ, FYCO1, FZD2, FZD7, GABBR2, GABRA1, GABRA5, GABRB1, GABRB3, GABRQ, GABRR2, GADD45G, GAL3ST2, GAL3ST3, GALNT10,
GALNT15, GALNT16, GALNT5, GALNT9, GAPDHP36, GAPDHP47, GAPDHP52, GAPDHP62, GAPDHS, GARIN1A, GAS1, GAS6, GATA5, GBGT1, GBP1, GBP2, GBP3, GBP5, GCLM, GCM2, GCNT1P4, GDF1, GDF6, GDF9, GET3,
GFRA1, GFRA2, GFUS, GGTA1P, GGTA2P, GH2, GIMAP2, GIMD1, GINS3, GJA1, GJA3, GJB4, GLDN, GLI2, GLI3, GLI4, GLIPR1, GLIS1, GLIS2, GLO1, GLT1D1, GLYATL1P2, GLYATL2, GLYATL3, GMFBP1,
GNAI2P1, GNAI2P2, GNAO1, GNAZ, GNB4, GNE, GNG12, GNG2, GNRHR2P1, GOLGA6A, GOLGA6B, GOLGA6L11P, GOLGA8H, GOLGA8O, GOLGA8Q, GOLGA8UP, GOLGA8VP, GOLIM4, GOLM2, GP1BB, GPC1, GPC4, GPC6, GPIHBP1, GPR150,
GPR153, GPR156, GPR176, GPR179, GPR27, GPR50, GPR68, GPR78, GPR85, GPSM2, GPX7, GPX8, GREM1, GREM2, GRIK3, GRIK4, GRIN2A, GRINA, GRK5, GRM1, GSDMD, GSG1L, GSPT2, GSTA8P, GSTM1,
GSTM2, GSTM3P1, GSTM4, GSTM5, GSTT2, GSTT2B, GUCY1A2, GUCY1B1, GVINP1, GYPC, GYS2, H1-9P, H2BC14, H3C11, H6PD, HACD4, HAND1, HAND2, HAS1, HAS2, HAS3, HCFC1R1, HCG4P11, HCG4P7, HCG9P5,
HDGF, HDX, HECW1, HECW2, HEG1, HELZ2, HENMT1, HERC2P10, HERC5, HERC6, HERPUD1, HEYL, HGF, HGFAC, HIGD1B, HIPK4, HLA-B, HLA-C, HLA-DMA, HLA-DMB, HLA-DOB, HLA-DPA1, HLA-DPA3, HLA-F, HLA-Z,
HLX, HMCN2, HMGB1P3, HMGB3P10, HMGB3P17, HMGB3P2, HMGB3P22, HMGB3P24, HMGB3P9, HMGN1P3, HMX1, HMX2, HMX3, HNRNPA3P11, HNRNPUL1, HOMER3, HOXA4, HOXA7, HOXA9, HOXB1, HOXB13, HOXB2, HOXB3, HOXB4, HOXB6,
HOXB7, HOXB8, HOXB9, HOXC10, HOXC11, HOXC12, HOXC4, HOXC6, HOXC8, HOXD10, HOXD11, HOXD12, HOXD13, HOXD3, HOXD4, HOXD8, HOXD9, HRCT1, HSD17B2, HSD17B3, HSFY2, HSFY3P, HSP90AB1, HSPA2, HSPA8P11,
HSPB2, HSPB3, HSPB6, HSPB7, HSPB8, HSPD1P16, HSPD1P7, HSPE1P21, HTATSF1P2, HTR4, HTR7, HTRA1, HYDIN2, ID4, IDO1, IFFO1, IFI16, IFI27, IFI35, IFI44, IFI44L, IFI6, IFIH1, IFIT1, IFIT1B,
IFIT2, IFIT3, IFIT5, IFITM1, IFITM2, IFITM3, IFITM4P, IFNA1, IFNA13, IFNA20P, IFNA22P, IFNA5, IFNA8, IFNB1, IFNE, IFNWP19, IFNWP2, IFT46, IFT70A, IGDCC4, IGFBP3, IGFBP6, IGFBP7, IGHE, IGKV1OR1-1,
IGKV1OR2-108, IGSF23, IGSF9B, IK, IKZF2, IL10RB, IL12A, IL13RA2, IL15RA, IL16, IL18, IL1B, IL1R1, IL20RB, IL21, IL22RA1, IL24, IL26, IL34, IL37, IL3RA, IL4R, IL6, IL6R, IL6ST,
IL7, IMPA1P1, INMT-MINDY4, INSC, INSYN2B, INTS6P1, IQCK, IQCN, IRAK3, IRF7, IRF9, IRS1, IRX1, IRX2, IRX5, IRX6, ISCA1P4, ISG15, ISLR, ITGA11, ITGA3, ITGA4, ITGA8, ITGAD, ITGB1,
ITGB1P1, ITGB3, ITGBL1, ITPKB, JADE2, JAZF1, JCAD, JCHAIN, JDP2, JPH2, KANK1, KANK2, KATNAL2, KAZALD1, KBTBD11, KBTBD11-OT1, KCNA1, KCNB1, KCNC1, KCNE2, KCNF1, KCNH1, KCNH4, KCNIP1, KCNIP3,
KCNJ12, KCNJ2, KCNJ9, KCNK2, KCNK4, KCNK6, KCNK7, KCNMA1, KCNMB2, KCNQ3, KCNQ5, KCNS1, KCNS3, KCNT2, KCTD12, KCTD14, KCTD18, KCTD9, KDELR2, KDM5D, KDM8, KHDRBS3, KHSRPP1, KIAA1614, KIAA1755,
KIF20A, KIF7, KIFC3, KIR2DL1, KIR2DL4, KIR3DL1, KIRREL1, KL, KLF17, KLF2, KLF7, KLHDC7A, KLHL38, KLHL41, KLHL9, KLK5, KLRF1, KNDC1, KRCC1, KRT13, KRT14, KRT15, KRT18P55, KRT32, KRT33A,
KRT33B, KRT34, KRT35, KRT36, KRT40, KRT80, KRT86, KRT8P12, KRT8P14, KRT8P26, KRT8P47, KRTAP1-1, KRTAP1-3, KRTAP1-5, KRTAP16-1, KRTAP2-3, KRTAP21-2, KRTAP3-2, KRTAP3-3, KRTAP4-1, KRTAP5-3, KRTAP5-6, KRTAP9-12P, KY, KYNUP3,
LAG3, LAMA2, LAMA4, LAMP5, LARP1BP1, LARP6, LASP1, LAYN, LBH, LBX1, LCE5A, LDB2, LDHAP4, LDLR, LETM2, LGALS3BP, LGALS9, LGI2, LHFPL3, LHFPL6, LHX2, LHX8, LIF, LILRB3, LIMCH1,
LIMS2, LIN7A, LIPF, LIPJ, LIPN, LMAN2, LMF1, LMNA, LMO7, LMX1A, LMX1B, LNX1, LOC102724560, LOX, LOXL1, LOXL2, LOXL3, LPAR1, LPIN1, LPXN, LRCH2, LRCOL1, LRFN3, LRP1, LRP11,
LRRC10B, LRRC14B, LRRC15, LRRC32, LRRC37A11P, LRRC38, LRRC3C, LRRC4B, LRRC4C, LRRC66, LRRC77P, LRRIQ4, LRRK2, LRRN2, LRRN4CL, LRRTM2, LRTM3, LSAMP, LSP1, LTBP1, LTBP2, LTBP4, LTO1P1, LUM, LURAP1L,
LUZP2, LY6E, LY6K, LY75-CD302, LY96, LYNX1, LZTS1, MAB21L1, MAB21L2, MAFB, MAFIP, MAGED1, MAGEH1, MAGOH2P, MAMLD1, MAMSTR, MAP10, MAP1LC3C, MAP2K4P1, MAP2K7, MAP3K7CL, MAP9, MAPK11, MAPRE1P1, MAPRE3,
MARK2P9, MASP1, MAT2B, MBNL1, MC5R, MCM3, MCOLN1, MDFIC, MDGA1, MED25, MED30, MEDAG, MEF2A, MEF2C, MEF2D, MEGF6, MEI4, MEIS3P1, MEIS3P2, METRNL, METTL15P1, MFAP2, MFAP4, MFHAS1, MGARP,
MGAT5B, MGLL, MICU3, MILR1, MINAR1, MIPEPP3, MIX23P2, MKRN6P, MKX, MLLT3, MLN, MMP1, MMP14, MMP17, MMP2, MMP21, MMP26, MMP3, MN1, MNS1, MOXD1, MPEG1, MRC1, MRC2, MRGPRF,
MRPL15P1, MRPL35P2, MRPL9P1, MRPS15P1, MS4A15, MSC, MSL3B, MSRB3, MSTN, MT1E, MT1JP, MT1L, MT1M, MT2A, MTATP6P13, MTATP6P26, MTBP, MTCL2, MTCO1P47, MTCO3P43, MTHFD2P6, MTHFSD, MTND2P28, MTND4P26, MTND4P9,
MUC1, MUC20P1, MUSK, MVP, MX1, MX2, MXRA8, MYADM, MYADML2, MYBL1, MYBPH, MYH13, MYH2, MYLK, MYLK2, MYO10, MYO16, MYO1B, MYOC, MYOF, MYOM2, MYOZ1, MYPN, MYZAP, NACC1,
NAF1, NALF1, NANOS3, NAP1L1P2, NAPA, NAV1, NAV2, NAV3, NBL1, NBPF4, NBPF5P, NBPF6, NBR1, NCAM1, NCAN, NCK1, NDN, NDP, NDRG1, NDST1, NDUFA5P10, NDUFAF4P3, NEIL3, NEK11, NETO1,
NEXN, NFASC, NFATC1, NFATC4, NFE2L2, NFIB, NFIC, NFIX, NFYAP1, NGEF, NGF, NGFR, NIBAN1, NID1, NIPAL3, NKAIN1, NKD2, NKX2-2, NKX2-5, NKX6-1, NLGN1, NLGN4Y, NLRC5, NLRP10, NLRP14,
NLRP9, NNMT, NODAL, NPAS3, NPIPA8, NPIPB7, NPIPP1, NPR2, NPTX1, NPTX2, NR1D1, NR2F1, NRBP2, NRG1, NRG2, NRN1, NRXN2, NSMAF, NT5C1B, NT5E, NTF3, NTM, NTN1, NTNG1, NTSR2,
NUDT21, NUMBL, NUPR1, NUTM2E, NXN, NXPE2, NXPH2, OAF, OAS1, OAS2, OAS3, OASL, ODAD2, ODAD3, OGFOD1, OGN, OLFM1, OLFM2, OLFM5P, OLFML2A, OLFML2B, OLFML3, OLR1, OMG, OPRL1,
OPTC, OR10AE1P, OR13E1P, OR13J1, OR1L8, OR2A1, OR2A20P, OR2A9P, OR2AG2, OR2C3, OR2L13, OR2L2, OR2L6P, OR2S1P, OR2S2, OR2T8, OR2W3, OR4D1, OR4N2, OR52W1, OR5BA1P, OR6B2, OR7E22P, OR7E29P, OR7M1P,
OSBPL1A, OVOL3, P2RX6, P2RX6P, P2RX7, P3H2, PA2G4P4, PABPC5, PADI3, PAPPA2, PAQR5, PARD3B, PARP10, PARP14, PARP3, PARP9, PARVA, PARVG, PASD1, PAX3, PAX6, PCBP3, PCDH18, PCDHB10, PCDHB14,
PCDHB15, PCDHB18P, PCDHB2, PCDHB5, PCDHGA1, PCDHGA4, PCDHGA5, PCDHGB1, PCDHGB2, PCDHGB3, PCDHGB7, PCDHGC3, PCDHGC4, PCDHGC5, PCOLCE, PCOLCE2, PDC, PDE1C, PDE4A, PDE4B, PDE4DIPP1, PDE5A, PDE7B, PDGFC, PDGFD,
PDGFRA, PDGFRB, PDIA3P1, PDK2, PDK4, PDLIM4, PDPN, PDZRN3, PEA15, PEDS1, PENK, PF4, PF4V1, PFDN6, PFN1P11, PFN4, PGAM1P4, PGAP4, PGM5P4, PHACTR2, PHACTR3, PHC1P1, PHEX, PHF20L1, PHLDA2,
PHLPP1, PHYHIP, PID1, PIEZO2, PIGT, PITX1, PITX2, PKD1L1, PKD1P6, PKDCC, PKIG, PKNOX1, PKNOX2, PLA2G12AP1, PLA2G1B, PLA2G4A, PLA2G4C, PLA2G5, PLA2R1, PLAAT1, PLAAT4, PLAAT5, PLAC8L1, PLAC9, PLAT,
PLAU, PLCB1, PLD4, PLEC, PLEKHA4, PLEKHF1, PLGLB2, PLIN1, PLP2, PLPP3, PLPP7, PLPPR2, PLPPR4, PLSCR1, PLSCR4, PLTP, PLVAP, PM20D1, PMF1-BGLAP, PML, PNLDC1, PNPLA3, PODN, POGLUT3, POLD2P1,
POSTN, POU6F1, PPAN-P2RY11, PPFIA2, PPFIA4, PPID, PPM1AP1, PPP1R18, PPP1R2B, PPP1R2P1, PPP1R2P4, PPP1R3C, PPP1R42, PPP2R3A, PPP3R2, PPP6R2P1, PRAC1, PRAC2, PRAF2, PRAME, PRB2, PRCD, PRDM16, PRDM8, PRELID1P4,
PRIMA1, PRKACA, PRKAG3, PRKCE, PRKCSH, PRKG1, PRKY, PRM3, PRNP, PROK1, PROSER3, PRPH, PRR11, PRR16, PRR18, PRRC1, PRRX1, PRRX2, PRSS12, PRSS46P, PRSS54, PRUNE2, PRX, PRYP3, PSD2,
PSD3, PSG1, PSG10P, PSG3, PSG5, PSG7, PSG8, PSG9, PSIP1, PSMB8, PSMB9, PSME3IP1, PTGER2, PTGER4P2, PTGES3P1, PTGES3P4, PTGFR, PTGIS, PTGS2, PTN, PTPRO, PTPRQ, PTX3, PXDN, PXDNL,
PXK, PYGO1, PYY, QRFP, QRFPR, QSOX1, RAB11B, RAB11FIP5, RAB34, RAB39B, RAB7A, RAB7B, RAB8A, RAD21, RAD21L1, RAD23A, RAET1E, RAET1G, RAI2, RALGPS2, RAMP1, RAMP2, RAPH1, RARG, RARRES2P1,
RARRES2P2, RARRES2P4, RASGRF2, RASL11A, RASL12, RASSF2, RASSF9, RAVER1, RBFOX2, RBL2, RBM22, RBM22P3, RBM43, RBMS1, RBMS1P1, RBPJ, RBPMS, RBPMS2, RCAN2, RCN3, RDH10, RECK, RECQL, RELL1, RFLNA,
RFTN1, RFTN2, RFX8, RGL1, RGL2, RGP1, RGS3, RGS7, RHBDF2, RHCG, RHOBTB2, RHOBTB3, RHOD, RHOQ, RHOT1P2, RIBC2, RIGI, RIMBP2, RIMS1, RIMS4, RIN1, RIN3, RING1, RNASEH2CP1, RND3,
RNF111, RNF170, RNF175, RNF38, RNLS, ROBO3, ROBO4, ROM1, RORB, ROS1, RPGRIP1L, RPL12P10, RPL12P7, RPL23AP80, RPL32P33, RPL34P22, RPL7AP33, RPL7P43, RPLP0P1, RPLP0P2, RPLP1P6, RPS15AP36, RPS26P21, RPS4Y1, RPS6KA2,
RPSAP41, RPSAP43, RPSAP65, RPSAP70, RRAD, RRN3P2, RSAD2, RSPO2, RSPO3, RSPO4, RSPRY1, RSU1, RTL5, RTL9, RTN1, RTN4RL1, RTP1, RTP2, RTP4, RUNX3, RUSC2, RXFP1, RXFP2, RXRB, RXRG,
RYK, S100A3, S100A4, S1PR2, SALL1, SAMD12, SAMD5, SAMD9, SAMD9L, SAMHD1, SAP30L, SARM1, SASH1, SAXO1, SAYSD1, SBK2, SBK3, SCARA3, SCARA5, SCARF2, SCFD2, SCN2A, SCN2B, SCN3A, SCN4B,
SCUBE1, SCUBE3, SDAD1P1, SDHDP6, SDK2, SEC14L4, SEC16B, SEC61A1, SECTM1, SELPLG, SEMA3A, SEMA5A, SEMA5B, SEMA6D, SEPTIN5, SEPTIN9, SERINC2, SERINC3, SERINC4, SERPINB5, SERPINE2, SERPING1, SERPINH1, SERPINI1, SEZ6L2,
SF3B4, SFRP1, SFRP2, SFRP4, SFXN3, SGCA, SGCB, SGCD, SGCG, SGCZ, SH2B3, SH2D4A, SH2D4B, SH3PXD2A, SH3PXD2B, SHANK1, SHISA3, SHISA4, SHISAL1, SHOX2, SHROOM2P1, SIGLEC1, SIGLEC16, SIM1, SIM2,
SIMC1, SIPA1L2, SIRPA, SIT1, SIX2, SIX5, SLAMF8, SLC12A5, SLC12A7, SLC12A8, SLC14A1, SLC16A2, SLC16A4, SLC16A7, SLC17A1, SLC17A3, SLC1A7, SLC20A2, SLC22A14, SLC25A24, SLC25A24P1, SLC25A24P2, SLC25A6, SLC27A6, SLC29A1,
SLC2A10, SLC2A12, SLC35A5, SLC35B2, SLC35E1P1, SLC35G6, SLC38A12, SLC38A4, SLC38A7, SLC39A7, SLC43A3, SLC46A2, SLC47A2, SLC4A3, SLC51B, SLC5A3, SLC6A15, SLC6A17, SLC6A3, SLC6A7, SLC7A4, SLC8A1, SLC9A3, SLC9A3P3, SLC9A7P1,
SLC9A9, SLCO2A1, SLCO3A1, SLFN11, SLFN12, SLFN13, SLFN5, SLIT2, SLIT3, SLITRK1, SLITRK6, SLPI, SLURP1, SLX4, SMAD3, SMAD9, SMAP2, SMARCE1, SMC1B, SMIM10, SMIM17, SMIM23, SMIM3, SMIM43, SMPD1,
SMTNL1, SNAI1, SNAI2, SNAPC2, SNAPC3, SNCB, SNED1, SNRPC, SNRPCP3, SNRPGP4, SNTB1, SNX18P13, SNX21, SNX29, SNX7, SNX9, SOD3, SORBS3, SOX17, SOX30, SP100, SP110, SP2, SP7, SPA17,
SPAAR, SPACA9, SPAG8, SPARC, SPATA31F3, SPATC1, SPEG, SPEM1, SPHKAP, SPMAP2, SPOCD1, SPOCK1, SPOCK3, SPRED3, SPRY1, SPSB1, SPSB4, SPTBN5, SQOR, SQSTM1, SRP68P3, SRP72P1, SRPX, SRPX2, SSC5D,
SSH1, ST3GAL1, ST3GAL5, ST8SIA2, ST8SIA5, STAC, STAT1, STAT4, STATH, STEAP1B, STIM2, STING1, STK17B, STMN3, STMN4, STOM, STOML1, STON1, STS, STX10, SUB1P1, SUDS3P1, SULF1, SUMO3, SVEP1,
SVIL, SVIL2P, SYCE2, SYCP2, SYDE1, SYNC, SYNDIG1L, SYNE3, SYNPO, SYS1-DBNDD2, SYT11, SYT7, TAC3, TACR1, TACR3, TAF2, TAF7L, TAP1, TAPBP, TAS2R1, TATDN2P3, TBC1D19, TBC1D21, TBC1D3C, TBC1D3K,
TBC1D3P7, TBC1D8, TBL1Y, TBX1, TBX15, TBX18, TBX20, TBX4, TCAF2P1, TCF12, TCF21, TCF4, TCF7, TCF7L1, TCP11, TCP11L2, TDO2, TECTA, TEF, TEK, TEKT1, TENM2, TENT5C, TESK1, TEX36,
TFAMP1, TFAP2A, TG, TGFB1I1, TGFB3, TGFBI, TGM2, TGM7, TGOLN2, THAP10, THBD, THBS1, THBS2, THBS4, THEM5, THEMIS2, THG1L, THNSL2, THRA, THSD4, THY1, TICAM2, TIGD7, TIMM8AP1, TIMP2,
TIMP3, TIPARP, TLN1, TLR1, TLR2, TLR3, TLR4, TLR9, TM4SF1, TM4SF18, TMC7, TMED7, TMED7-TICAM2, TMEFF2, TMEM119, TMEM132B, TMEM132D, TMEM14A, TMEM156, TMEM167B, TMEM170B, TMEM171, TMEM176A, TMEM176B, TMEM200A,
TMEM200B, TMEM200C, TMEM204, TMEM220, TMEM237, TMEM244, TMEM26, TMEM31, TMEM35A, TMEM47, TMEM63B, TMEM65, TMEM74, TMEM8B, TMEM97, TMOD3, TMSB4Y, TMTC1, TMX2-CTNND1, TMX4, TNC, TNFAIP1, TNFAIP6, TNFRSF11B, TNFRSF19,
TNFRSF1A, TNFSF12, TNFSF13B, TNN, TNNC2, TNNT3, TNPO2, TNS1, TNS2, TNXB, TOMM20P2, TOMM20P3, TOX, TP53I11, TP53TG3, TP53TG3B, TP53TG3E, TP53TG3F, TP63, TP73, TPI1P2, TPM2, TPM4, TPT1P5, TRABD2A,
TRABD2B, TRAM1, TRAM2, TRANK1, TRBV12-4, TRBV26OR9-2, TRBV7-3, TRHR, TRIB2, TRIM22, TRIM34, TRIM5, TRIM58, TRIM60P14, TRIM69, TRIOBP, TRPA1, TRPS1, TRPV4, TSHZ3, TSLP, TSNARE1, TSPAN11, TSPAN16, TSPAN17,
TSPAN32, TSPAN4, TSPOAP1, TSPY5P, TSSK5P, TSSK6, TTC39B, TTLL1, TTLL11, TTLL6, TTPA, TTYH3, TUB, TUBA1A, TUBB3, TUBB8P1, TULP3, TWIST2, TXLNB, TXLNGY, TXNDC15, TXNRD3, TYMP, TYRP1, UBA7,
UBAP2L, UBE2CP2, UBE2L6, UBE2Q2P10, UBE2Q2P4Y, UBE2Q2P5Y, UBL4B, UBQLN4P1, UBQLNL, UBXN2B, UCHL1, UGT1A10, UGT1A8, ULBP3, ULK4P2, UMODL1, UNC5A, UNC5B, UOX, UQCRBP3, URAHP, USF3, USP17L1, USP17L11, USP17L17,
USP32P3, USP9Y, USP9YP13, UST, UTP23, UTY, VAMP5, VASN, VAT1, VAX2, VCAN, VDR, VEGFC, VGLL3, VIM, VIT, VN1R107P, VN1R110P, VPS52, VSIG8, VSIR, VSTM2L, VSTM4, WARS1P1, WASF3,
WBP1LP2, WDFY4, WDR46, WIF1, WIPF1, WIZ, WNT2B, WNT3, WNT5A, WNT5B, WNT9A, WSCD2, WWTR1, XAB2, XAF1, XPO7, XXYLT1, XYLT1, YBX2, YBX2P1, YIPF5, YJEFN3, YJU2B, YWHAEP7, YWHAQP7,
ZAP70, ZAR1L, ZBTB21, ZBTB4, ZBTB47, ZBTB7C, ZC3H3, ZC3H7B, ZCCHC24, ZCWPW1, ZDHHC1, ZDHHC21, ZDHHC4P1, ZEB1, ZEB2, ZFAT, ZFHX4, ZFP2, ZFP28, ZFP3, ZFP41, ZFPM2, ZFY, ZHX3, ZIC1,
ZIC2, ZIC4, ZMIZ1, ZMYND15, ZNF106, ZNF148, ZNF184, ZNF214, ZNF25, ZNF280A, ZNF285BP, ZNF285CP, ZNF311, ZNF319, ZNF354A, ZNF354C, ZNF358, ZNF391, ZNF436, ZNF438, ZNF441, ZNF469, ZNF486, ZNF490, ZNF521,
ZNF532, ZNF541, ZNF575, ZNF603P, ZNF608, ZNF623, ZNF625, ZNF658B, ZNF705A, ZNF705EP, ZNF707, ZNF732, ZNF804A, ZNF836, ZNF853, ZNF879, ZNFX1, ZSCAN23, ZSWIM2, ZSWIM4

Gene list: MG63
